TRMT44 (Homo sapiens): relations recorded in MSigDB transcription factor motif sets

TRMT44 has its expression controlled by GATA1; MECOM.